TFE3 (transcription factor binding to IGHM enhancer 3)
Homo sapiens, ChEA3 tissue library, lung

Content: genes co-expressed with the factor in samples of this tissue

Co-expressed genes (300):
RUSC2, EHD2, AP2A1, UBE2Z, SLC39A13, ERF, MYO1C, CRTAP, MARVELD1, IGFBP4, GSK3A, UBA1, SORBS3, CIC, CTDNEP1, CDR2L, ABL1, SYDE1, ARHGDIA, MAP4, ANKRD52, CAVIN1, CD99L2, RAB5C, CTIF,
CLIP2, RAB35, RAB11FIP5, SCAF1, LASP1, TOR4A, MEIS3, PLEKHM2, ATXN7L3, GPR20, BCAR1, PEA15, NDST1, EDA2R, TSPAN4, TEX261, TBC1D9B, CSRP1, IQSEC2, CDK16, GBF1, ZBTB47, KDM5C, ELK1, NECTIN2,
CD151, TNFRSF1A, PRKACA, TNFRSF10B, ITGB5, RIC8A, PPP2R5B, RAB11FIP3, FAM219A, SEC24C, CENPB, FBRS, MLLT1, DCTN1, SUPT6H, PPP2CB, GLIS2, MFGE8, MRC2, ERGIC1, RHOQ, TIMP2, ZDHHC8, TMEM214, FZD2,
KIFC3, MAFK, PALLD, PITPNA, SLC4A2, SNX12, LMF2, PLBD2, SDF4, TATDN2, GJD3, GLI2, CRIM1, ARHGEF40, ARL8A, GNB2, PLPPR2, TTYH3, SCARF2, MAP7D1, ZNF777, PRAG1, KIRREL1, CLPTM1, LAMB2,
CNOT12, MAPKAPK2, FAM168B, POFUT2, ZBTB4, CNTNAP1, AP3D1, SRC, MAFG, KIF1C, SLC9A1, SEC61A1, DHX38, SCARA3, DUSP3, RAB3IL1, ZC3H7B, SLC12A4, MEGF8, SNX33, NUCB1, PIP4K2B, DLGAP4, PKD2, DNASE1L1,
TAOK2, NFE2L1, UBXN6, VAT1, MFN2, SRF, CIZ1, UNC45A, SENP3, DLG4, GRINA, KCTD15, FXR2, P4HB, REXO1, TP53INP2, ULK1, ACTN4, RNPEP, TNFAIP1, LRP10, CLCN7, GLI1, GAS6, TUBB6,
GALNT2, SURF4, KDELR1, GNA11, GNB1, RUSF1, PGD, ITGA5, ZYX, GORASP1, NAB2, RHBDF1, CHPF2, NIBAN2, PIEZO1, KCTD10, ATP2A2, PPP1R12C, SACK1G, RP11-1166P10.1, TLN1, PI4K2A, GALNT10, LMNA, WDR1,
GYG2, MID1IP1, CYFIP1, PTPN9, HCN2, SPATA20, TSLIG3A, GNA12, FLNA, MYOF, DKK3, SH3BP5L, LRRC59, TRAM2, TESK1, MGAT4B, SIRPA, SH2D5, PLOD3, FLYWCH1, COL6A2, TMEM115, ZNF513, TBKBP1, UBP1,
PGAP6, SHC1, FSTL3, ABCC1, ATG9A, SYMPK, SQSTM1, NPTN, ANO10, ABR, SRXN1, DAPK3, NOMO1, PTMS, GTPBP6, MXRA8, TPM4, LAMP1, AKT1, CARM1, CEP170B, ATN1, DENND5A, VEGFC, PLCD3,
EVI5L, AKAP17A, HDAC7, STRN4, SCYL1, ABHD12, PIP5K1C, KCND1, TSSK5P, MXRA7, PFKP, WSB2, SUPT5H, RP11-274B21.4, ADCY6, ADAM9, DNAJC5, FLII, YWHAG, LOXL2, FOXL1, OCRL, PPP3R1, FOXD1, TEKTIP1,
ADGRA2, LZTS2, ATP8B2, ETF1, NFKB2, NCKAP5L, OXSR1, WIZ, HS1BP3, ADD1, UBE2E1, ARHGEF17, FKBP9, LIF, GRAMD1A, RGMB, DNAJB2, RETSAT, SCARB1, MMP14, PVR, GPR176, AP2A2, BMERB1, CDC42BPB,
AC004754.3, FGFR1, SLC38A10, B3GNT9, SZRD1, CORO1C, EFEMP2, TLNRD1, NES, LRFN4, GARIN1A, PARVA, DMPK, WNT5B, MAP2K2, MAP3K10, USF2, PLOD1, CHAC1, PXDC1, ACTN1, NPR2, PFKFB3, FGD1, AIFM2
